# uric acid

Organism: Homo sapiens
Source: DSigDB
Evidence: text mining of abstracts

Genes named with it (38):
- ABCG2 (ATP binding cassette subfamily G member 2 (JR blood group)): PMID 20472486, 24441388, 20421215, 22000648, 21175590, 22473008
- ACKR5 (atypical chemokine receptor 5): PMID 20149224, 21253620, 22761883, 21538316, 22910180, 22910180
- ALB (albumin): PMID 22050917, 24589505, 22628327, 23022807, 24218125, 20014231
- ATP8A2 (ATPase phospholipid transporting 8A2): PMID 23635359, 21048113, 20594391, 22013014, 23271701, 22002608
- BCKDHA (branched chain keto acid dehydrogenase E1 subunit alpha): PMID 22079285, 24631154, 23639963, 21822924, 21998117
- CASP1 (caspase 1): PMID 24376319, 23852607, 23639963, 21244670, 22933241, 23619996
- CDT1 (chromatin licensing and DNA replication factor 1): PMID 21429974, 24378930, 24555241, 23665398, 24809930, 21785468
- CYREN (cell cycle regulator of NHEJ): PMID 21210257, 23112219, 23971443, 22470736, 22231231, 21253623
- GLI2 (GLI family zinc finger 2): PMID 19713204, 24999366, 22545750, 22102722, 21822924
- HBB (hemoglobin subunit beta): PMID 23782066, 20428993, 22906142, 23795957, 24774732
- HERC2 (HECT and RLD domain containing E3 ubiquitin protein ligase 2): PMID 22943001, 22943001, 22132964, 22132964, 22928829
- HK1 (hexokinase 1): PMID 22575704, 22575704, 21476605, 20219656, 23725832, 23899832
- HNF1B (HNF1 homeobox B): PMID 22306318, 22776760, 21358122, 21358122, 20976470, 20976470
- IL10 (interleukin 10): PMID 20051757, 23858033, 22788775, 22788775, 21613312, 20483787
- IL18 (interleukin 18): PMID 20187703, 23619996, 23292187, 23609011, 20837191, 23271701
- IL1B (interleukin 1 beta): PMID 19713204, 19808695, 20441605, 20193001, 20149224, 23304232
- IL1R1 (interleukin 1 receptor type 1): PMID 23639963, 22542277, 21613312, 23015306, 24422572, 24422572
- IL6 (interleukin 6): PMID 21970938, 22136246, 21253620, 22904305, 20187703, 22914669
- INS (insulin): PMID 20536522, 22685219, 21469322, 22945592, 24659834, 23381951
- LDHA (lactate dehydrogenase A): PMID 23569882, 20495860, 22141212, 19819286, 24798150, 23795957
- MPO (myeloperoxidase): PMID 22777651, 21226757, 20660758, 22914669, 21266577, 24928513
- NONO (non-POU domain containing octamer binding): PMID 24376319, 19935768, 20441605, 24695345, 20193001, 22096368
- NPHS1 (NPHS1 adhesion molecule, nephrin): PMID 21496544, 20077111, 22957984, 23216036, 22622395, 22163171
- OPTN (optineurin): PMID 19713204, 22969769, 23837669, 20187703, 23441821, 22102722
- POLD4 (DNA polymerase delta 4, accessory subunit): PMID 21822924, 22198264, 22359474, 21946433, 24587486, 24835972
- PYCARD (PYD and CARD domain containing): PMID 23639963, 23430110, 21352397, 23609011, 21952942, 20662061
- SLC17A1 (solute carrier family 17 member 1): PMID 22000648, 22460716, 23876149, 23876149, 19556210, 20566650
- SLC17A3 (solute carrier family 17 member 3): PMID 22460716, 21282933, 22132991, 20613716, 20810651
- SLC22A12 (solute carrier family 22 member 12): PMID 20544513, 24022993, 24022993, 23148994, 24942860, 22132990
- SLC22A9 (solute carrier family 22 member 9): PMID 23231400, 22753387, 24360580, 24360580, 24844637, 20639259
- SLC2A9 (solute carrier family 2 member 9): PMID 20472486, 24022993, 20348110, 24972010, 20673090, 23422251
- SLC5A8 (solute carrier family 5 member 8): PMID 22971602, 21360409, 20589576, 20589576, 22132989, 22132989
- SLC7A1 (solute carrier family 7 member 1): PMID 23918657, 19994860, 19915868, 20666718, 24780252, 22986926
- TLR2 (toll like receptor 2): PMID 23639963, 25046957, 25046957, 22762240, 23166614, 23166614
- TLR4 (toll like receptor 4): PMID 23738004, 23639963, 25046957, 25046957, 21684332, 24470119
- TNF (tumor necrosis factor): PMID 19808695, 22969769, 22136246, 23304232, 21244670, 20187703
- TYRP1 (tyrosinase related protein 1): PMID 23918657, 21279999, 24470119, 24470119, 24470119
- XDH (xanthine dehydrogenase): PMID 21077683, 24114987, 24048376, 22655581, 20719377, 20631196
